Organism: Homo sapiens
Source: miEAA, miRTarBase mature

microRNAs (77):
hsa-miR-4517, hsa-miR-124-3p, hsa-miR-6810-3p, hsa-miR-4701-3p, hsa-miR-5002-5p, hsa-miR-548v, hsa-miR-187-5p, hsa-miR-6836-3p, hsa-miR-199b-5p, hsa-miR-4726-3p, hsa-miR-222-3p, hsa-miR-29b-3p, hsa-miR-429, hsa-miR-200c-3p, hsa-miR-331-3p, hsa-miR-1827, hsa-miR-6765-5p, hsa-miR-1283, hsa-miR-6859-3p, hsa-miR-9-5p, hsa-miR-664a-5p, hsa-miR-133a-3p, hsa-miR-6741-5p, hsa-miR-892b, hsa-miR-940,
hsa-miR-6829-3p, hsa-miR-370-5p, hsa-miR-6736-5p, hsa-miR-378a-5p, hsa-miR-1825, hsa-miR-3140-5p, hsa-miR-5088-3p, hsa-miR-484, hsa-miR-6854-5p, hsa-miR-767-5p, hsa-miR-6808-5p, hsa-miR-6893-5p, hsa-miR-361-3p, hsa-miR-5193, hsa-miR-3667-3p, hsa-miR-4463, hsa-miR-5580-5p, hsa-miR-4721, hsa-miR-96-5p, hsa-miR-5001-5p, hsa-miR-1304-5p, hsa-miR-6778-3p, hsa-miR-4794, hsa-miR-7158-5p, hsa-miR-4446-3p,
hsa-miR-7150, hsa-miR-3064-5p, hsa-miR-4498, hsa-miR-122b-5p, hsa-miR-29c-3p, hsa-miR-221-3p, hsa-miR-5197-3p, hsa-miR-199a-5p, hsa-miR-6749-3p, hsa-miR-6801-3p, hsa-miR-1200, hsa-miR-200b-3p, hsa-miR-4750-3p, hsa-miR-1262, hsa-miR-142-3p, hsa-miR-149-5p, hsa-miR-133b, hsa-miR-762, hsa-miR-4492, hsa-miR-26b-5p, hsa-miR-29a-3p, hsa-miR-1193, hsa-miR-6791-3p, hsa-miR-182-5p, hsa-miR-6504-5p,
hsa-miR-6846-3p, hsa-miR-1271-5p

microRNA set: SERPINH1
